GO term: regulation of epithelial to mesenchymal transition
Species: Mus musculus
Database: Gene Ontology annotations
Description: Any process that modulates the rate, frequency, or extent of epithelial to mesenchymal transition. Epithelial to mesenchymal transition where an epithelial cell loses apical/basolateral polarity, severs intercellular adhesive junctions, degrades basement membrane components and becomes a migratory mesenchymal cell.
Identifier: GO:0010717
Parent terms: is a regulation of cell differentiation
Regulates: regulates epithelial to mesenchymal transition
Child terms with annotated genes: positive regulation of epithelial to mesenchymal transition (60); negative regulation of epithelial to mesenchymal transition (43); regulation of cardiac epithelial to mesenchymal transition (10); regulation of neural crest formation (1)
Aspect: biological process
Evidence codes: IEA electronic annotation; IMP mutant phenotype; ISO sequence orthology; ISS sequence or structural similarity; NAS non-traceable author statement

Genes annotated directly (13):
- Tgfbr1 (transforming growth factor, beta receptor I): involved in, ISS
- Smad7 (SMAD family member 7): involved in, IEA; ISO
- Mcrip1 (MAPK regulated corepressor interacting protein 1): involved in, ISS; IEA; ISO
- Ctnnb1 (catenin beta 1): involved in, ISS; IEA; ISO
- Tbx20 (T-box 20): involved in, NAS PMID:15843409
- Qki (quaking, KH domain containing RNA binding): involved in, ISS; IEA; ISO
- Grem1 (gremlin 1, DAN family BMP antagonist): involved in, IEA; ISO
- Aplf (aprataxin and PNKP like factor): involved in, IMP PMID:33277378
- Mad2l2 (MAD2 mitotic arrest deficient-like 2): involved in, IEA
- Ell3 (elongation factor RNA polymerase II-like 3): involved in, IMP PMID:22768269
- Epha3 (Eph receptor A3): involved in, IMP PMID:17046737
- Pofut2 (protein O-fucosyltransferase 2): acts upstream of or within, IMP PMID:20637190
- Tiam1 (T cell lymphoma invasion and metastasis 1): involved in, ISO

Further genes annotated to more specific terms (95):
- Acvr1 (activin A receptor, type 1)
- Adam8 (a disintegrin and metallopeptidase domain 8)
- Adipor1 (adiponectin receptor 1)
- Ager (advanced glycosylation end product-specific receptor)
- Agt (angiotensinogen)
- Alx1 (ALX homeobox 1)
- Axin2 (axin 2)
- Bambi (BMP and activin membrane-bound inhibitor)
- Bcl9l (B cell CLL/lymphoma 9-like)
- Bmp2 (bone morphogenetic protein 2)
- Bmp4 (bone morphogenetic protein 4)
- Bmp7 (bone morphogenetic protein 7)
- Col1a1 (collagen, type I, alpha 1)
- Crb2 (crumbs family member 2)
- Cul5 (cullin 5)
- Dab2 (disabled 2, mitogen-responsive phosphoprotein)
- Dab2ip (disabled 2 interacting protein)
- Dact3 (dishevelled-binding antagonist of beta-catenin 3)
- Dsg2 (desmoglein 2)
- Efna1 (ephrin A1)
- Emp2 (epithelial membrane protein 2)
- Eng (endoglin)
- Epha4 (Eph receptor A4)
- Ezh2 (enhancer of zeste 2 polycomb repressive complex 2 subunit)
- Fbxo11 (F-box protein 11)
- Fermt2 (fermitin family member 2)
- Foxa1 (forkhead box A1)
- Foxa2 (forkhead box A2)
- Foxc1 (forkhead box C1)
- Foxm1 (forkhead box M1)
- Fuz (fuzzy planar cell polarity protein)
- Gata3 (GATA binding protein 3)
- Gcnt2 (glucosaminyl (N-acetyl) transferase 2)
- Glipr2 (GLI pathogenesis-related 2)
- Gsk3b (glycogen synthase kinase 3 beta)
- Hdac2 (histone deacetylase 2)
- Hpn (hepsin)
- Il17rd (interleukin 17 receptor D)
- Il1b (interleukin 1 beta)
- Il6 (interleukin 6)
- Isl1 (ISL1 transcription factor, LIM/homeodomain)
- Jag1 (jagged 1)
- Kat8 (K(lysine) acetyltransferase 8)
- Kdm1a (lysine (K)-specific demethylase 1A)
- Ldlrad4 (low density lipoprotein receptor class A domain containing 4)
- Lef1 (lymphoid enhancer binding factor 1)
- Loxl2 (lysyl oxidase-like 2)
- Lrg1 (leucine-rich alpha-2-glycoprotein 1)
- Mark1 (MAP/microtubule affinity regulating kinase 1)
- Mdk (midkine)
- Mtor (mechanistic target of rapamycin kinase)
- Myocd (myocardin)
- Nkx2-1 (NK2 homeobox 1)
- Nog (noggin)
- Notch1 (notch 1)
- Olfm1 (olfactomedin 1)
- Ovol2 (ovo like zinc finger 2)
- Pawr (pro-apoptotic WT1 regulator)
- Pdpn (podoplanin)
- Ppp2ca (protein phosphatase 2 (formerly 2A), catalytic subunit, alpha isoform)
- Pten (phosphatase and tensin homolog)
- Ptk2 (PTK2 protein tyrosine kinase 2)
- Rgcc (regulator of cell cycle)
- Scrib (scribbled planar cell polarity)
- Sdcbp (syndecan binding protein)
- Sdhaf2 (succinate dehydrogenase complex assembly factor 2)
- Sfrp1 (secreted frizzled-related protein 1)
- Sfrp2 (secreted frizzled-related protein 2)
- Smad2 (SMAD family member 2)
- Smad3 (SMAD family member 3)
- Smad4 (SMAD family member 4)
- Snai1 (snail family zinc finger 1)
- Spred1 (sprouty protein with EVH-1 domain 1, related sequence)
- Spred2 (sprouty-related EVH1 domain containing 2)
- Spred3 (sprouty-related EVH1 domain containing 3)
- Spry1 (sprouty RTK signaling antagonist 1)
- Spry2 (sprouty RTK signaling antagonist 2)
- Spsb3 (splA/ryanodine receptor domain and SOCS box containing 3)
- Tcf7l2 (transcription factor 7 like 2, T cell specific, HMG box)
- Tgfb1 (transforming growth factor, beta 1)
- Tgfb1i1 (transforming growth factor beta 1 induced transcript 1)
- Tgfb2 (transforming growth factor, beta 2)
- Tgfb3 (transforming growth factor, beta 3)
- Tgfbr2 (transforming growth factor, beta receptor II)
- Tgfbr3 (transforming growth factor, beta receptor III)
- Trim62 (tripartite motif-containing 62)
- Tsc2 (TSC complex subunit 2)
- Twist1 (twist basic helix-loop-helix transcription factor 1)
- Usf3 (upstream transcription factor family member 3)
- Vasn (vasorin)
- Vegfa (vascular endothelial growth factor A)
- Wwtr1 (WW domain containing transcription regulator 1)
- Zdhhc7 (zinc finger, DHHC domain containing 7)
- Zfp703 (zinc finger protein 703)
- Zfp750 (zinc finger protein 750)
